NONMMUG000372
Mus musculus, miEAA, NPInter mature

microRNAs (3):
mmu-miR-202-5p, mmu-miR-325-3p, mmu-miR-186-5p
